regulation of heart rate by hormone
Homo sapiens, Gene Ontology annotations

The process in which the hormones modulates the rate of heart muscle contraction. A hormone is one of a group of substances formed in very small amounts in one specialized organ or group of cells and carried (sometimes in the bloodstream) to another organ or group of cells, in the same organism, upon which they have a specific regulatory action.

Identifier: GO:0003064
Synonyms: hormonal cardiac chronotropy; regulation of the rate of heart contraction by hormone
Parent terms: is a regulation of heart rate by chemical signal
Aspect: biological process
Evidence codes: ISS sequence or structural similarity; NAS non-traceable author statement; TAS traceable author statement

Genes annotated directly (3):
- KCNH2 (potassium voltage-gated channel subfamily H member 2): involved in, TAS PMID:11953308
- MIR133A1 (microRNA 133a-1): involved in, ISS
- YWHAE (tyrosine 3-monooxygenase/tryptophan 5-monooxygenase activation protein epsilon): involved in, NAS PMID:11953308
